Basileuterus culicivorus: curated Gene Ontology annotations
Source: UniProt-GOA
Evidence codes: ISS sequence or structural similarity

mitochondrial inner membrane (cellular component, GO:0005743)
- MT-CYB (Cytochrome b): located in, ISS
